Organism: Candida tropicalis MYA-3404
Source: Gene Ontology annotations
Aspect: biological process
Evidence codes: IEA electronic annotation

Genes annotated directly (1):
- CTF5 (Ctf5p): acts upstream of or within, IEA

Further genes annotated to more specific terms (10):
CAC2, CSE4, CTRG_05256, DAD2, ESP1, HIR1, IPL1, MAD2, SGO1, YCS4

GO term: chromosome segregation
The process in which genetic material, in the form of chromosomes, is organized into specific structures and then physically separated and apportioned to two or more sets. In eukaryotes, chromosome segregation begins with the condensation of chromosomes, includes chromosome separation, and ends when chromosomes have completed movement to the spindle poles.
Identifier: GO:0007059
Synonyms: chromosome division
Parent terms: is a cell cycle process
Child terms with annotated genes: nuclear chromosome segregation (10)
